Organism: Escherichia coli K-12
Source: Gene Ontology annotations
Aspect: cellular component
Evidence codes: IBA biological aspect of ancestor; IDA direct assay; IPI physical interaction

Genes annotated directly (2):
- hupA (DNA-binding protein HU-alpha): part of, IDA PMID:11278069; IPI PMID:27482541; IBA
- hupB (DNA-binding protein HU-beta): part of, IPI PMID:12875839; IPI PMID:27482541; IBA

GO term: HU-DNA complex
A protein-DNA complex that consists of HU heterodimers (an alpha and a beta chain) assembled into octamers along DNA. HU binds to double-stranded DNA in a structure- and sequence-specific manner and bends the DNA into a nucleosome-like structure.
Identifier: GO:1990178
Parent terms: is a protein-DNA complex; is a DNA bending complex; part of bacterial nucleoid
